# GOCC_DECOY_RECEPTOR_COMPLEX

Organism: Mus musculus
Source: MSigDB 2026.2.Mm, GO cellular component

decoy receptor complex

Members (6):
- Il18 (interleukin 18)
- Il18bp (interleukin 18 binding protein)
- Il22 (interleukin 22)
- Il22b (interleukin 22B)
- Il22ra2 (interleukin 22 receptor, alpha 2)
- Tnfsf14 (tumor necrosis factor (ligand) superfamily, member 14)

Exact source: GO:0140368
